# pyrimidine nucleoside transmembrane transporter activity

Organism: Escherichia coli K-12
Source: Gene Ontology annotations
Aspect: molecular function
Evidence codes: IDA direct assay

Enables the transfer of a pyrimidine nucleoside, a pyrimidine base covalently bonded to a ribose or deoxyribose sugar from one side of a membrane to the other.

Genes annotated directly (1):
- nupG (nucleoside:H(+) symporter NupG): enables, IDA PMID:15513740

Further genes annotated to more specific terms (3):
nupC, xapB, yegT

Identifier: GO:0015214
Parent terms: is a nucleoside transmembrane transporter activity
Child terms with annotated genes: cytidine transmembrane transporter activity (4); uridine transmembrane transporter activity (4)
